# achalasia

Organism: Homo sapiens
Source: Rat Genome Database disease ontology annotations
Evidence codes: EXP inferred from experiment; IAGP association of genotype and phenotype; ISS sequence or structural similarity

An esophageal disease that is characterized by an inability of the esophagus to move food toward the stomach resulting from the lower esophogeal sphincter not fully relaxing during swallowing.

Genes annotated directly (7):
- AAAS (aladin WD repeat nucleoporin): IAGP PMID:16098009
- HLA-DQA1 (major histocompatibility complex, class II, DQ alpha 1): EXP from CTD PMID:24997987; IAGP PMID:11837716
- HLA-DQB1 (major histocompatibility complex, class II, DQ beta 1): EXP from CTD PMID:24997987; IAGP PMID:11837716; IAGP PMID:30092016; 1 more
- LMNA (lamin A/C): ISS from MouseDO
- NOS1 (nitric oxide synthase 1): ISS from MouseDO
- SPRY2 (sprouty RTK signaling antagonist 2): ISS from MouseDO
- VIPR1 (vasoactive intestinal peptide receptor 1): onset, IAGP PMID:19309439

Further genes annotated to more specific terms (3):
- BUD13 (BUD13 spliceosome associated protein)
- GMPPA (GDP-mannose pyrophosphorylase A)
- GUCY1A1 (guanylate cyclase 1 soluble subunit alpha 1)

Identifier: DOID:9164
Synonyms: achalasia of cardia; achalasia of esophagus; achalasias; cardiospasm; cardiospasms; esophageal achalasia
Parent terms: is a dyskinesia of esophagus
Child terms with annotated genes: triple-A syndrome (1); Familial Esophageal Achalasia (1); Moyamoya Disease 6 with Achalasia (1); Achalasia-Progeroid Syndrome (1)
